# QRS duration during ECG 12340 raw

Organism: Homo sapiens
Source: Enrichr library UK Biobank GWAS v1
Set type: genes mapped to variants associated with a trait
Resource: https://www.ukbiobank.ac.uk/tag/gwas/

Genes (123):
- SS18 (SS18 subunit of BAF chromatin remodeling complex)
- EXOG (exo/endonuclease G)
- KCNU1 (potassium calcium-activated channel subfamily U member 1)
- SGK3 (serum/glucocorticoid regulated kinase family member 3)
- PDK3 (pyruvate dehydrogenase kinase 3)
- MEX3C (mex-3 RNA binding family member C)
- NELL1 (neural EGFL like 1)
- CGNL1 (cingulin like 1)
- GUCY1A2 (guanylate cyclase 1 soluble subunit alpha 2)
- RBFOX1 (RNA binding fox-1 homolog 1)
- FLT1 (fms related receptor tyrosine kinase 1)
- RPS14 (ribosomal protein S14)
- RCAN3 (regulator of calcineurin 3)
- SEMA3D (semaphorin 3D)
- ARB2A (ARB2 cotranscriptional regulator A)
- HAO1 (hydroxyacid oxidase 1)
- SPTSSA (serine palmitoyltransferase small subunit A)
- TDRD15 (tudor domain containing 15)
- ECPAS (Ecm29 proteasome adaptor and scaffold)
- ANK2 (ankyrin 2)
- SHISAL1 (shisa like 1)
- OGFRL1 (opioid growth factor receptor like 1)
- CELF2 (CUGBP Elav-like family member 2)
- LMO3 (LIM domain only 3)
- PEX5L (peroxisomal biogenesis factor 5 like)
- APPL1 (adaptor protein, phosphotyrosine interacting with PH domain and leucine zipper 1)
- GALNTL6 (polypeptide N-acetylgalactosaminyltransferase like 6)
- PGK2 (phosphoglycerate kinase 2)
- KRT80 (keratin 80)
- PALLD (palladin, cytoskeletal associated protein)
- SCN5A (sodium voltage-gated channel alpha subunit 5)
- MELK (maternal embryonic leucine zipper kinase)
- ATP6V1G2 (ATPase H+ transporting V1 subunit G2)
- BMX (BMX non-receptor tyrosine kinase)
- UGP2 (UDP-glucose pyrophosphorylase 2)
- TSNARE1 (t-SNARE domain containing 1)
- GOLIM4 (golgi integral membrane protein 4)
- SLC4A10 (solute carrier family 4 member 10)
- OSTF1 (osteoclast stimulating factor 1)
- LRRC40 (leucine rich repeat containing 40)
- TYRP1 (tyrosinase related protein 1)
- GRAMD4 (GRAM domain containing 4)
- TAFA2 (TAFA chemokine like family member 2)
- DNAJB6 (DnaJ heat shock protein family (Hsp40) member B6)
- PXDNL (peroxidasin like)
- PRSS58 (serine protease 58)
- SOWAHA (sosondowah ankyrin repeat domain family member A)
- POLR1A (RNA polymerase I subunit A)
- HMGXB4 (HMG-box containing 4)
- ZFX (zinc finger protein X-linked)
- PCNX2 (pecanex 2)
- BAG1 (BAG cochaperone 1)
- CRISPLD1 (cysteine rich secretory protein LCCL domain containing 1)
- PLEKHS1 (pleckstrin homology domain containing S1)
- SPOPL (speckle type BTB/POZ protein like)
- RAB28 (RAB28, member RAS oncogene family)
- SLC9A8 (solute carrier family 9 member A8)
- SMOC2 (SPARC related modular calcium binding 2)
- VLDLR (very low density lipoprotein receptor)
- SGCG (sarcoglycan gamma)
- MCTP2 (multiple C2 and transmembrane domain containing 2)
- SLC5A4 (solute carrier family 5 member 4)
- CRPPA (CDP-L-ribitol pyrophosphorylase A)
- LARGE1 (LARGE xylosyl- and glucuronyltransferase 1)
- TRIM29 (tripartite motif containing 29)
- TMEM18 (transmembrane protein 18)
- MPDZ (multiple PDZ domain crumbs cell polarity complex component)
- MAT2B (methionine adenosyltransferase 2 non-catalytic beta subunit)
- RFPL4B (ret finger protein like 4B)
- PTPRD (protein tyrosine phosphatase receptor type D)
- IL13RA1 (interleukin 13 receptor subunit alpha 1)
- FAM114A1 (family with sequence similarity 114 member A1)
- CDKN1A (cyclin dependent kinase inhibitor 1A)
- B3GAT2 (beta-1,3-glucuronyltransferase 2)
- SNX18 (sorting nexin 18)
- TTC39B (tetratricopeptide repeat domain 39B)
- AHSA2P (activator of HSP90 ATPase homolog 2, pseudogene)
- MBL2 (mannose binding lectin 2)
- PTPRT (protein tyrosine phosphatase receptor type T)
- EXOC6 (exocyst complex component 6)
- NIPBL (NIPBL cohesin loading factor)
- TECRL (trans-2,3-enoyl-CoA reductase like)
- MAGEB18 (MAGE family member B18)
- DDX18 (DEAD-box helicase 18)
- UBASH3B (ubiquitin associated and SH3 domain containing B)
- SMARCA2 (SWI/SNF related BAF chromatin remodeling complex subunit ATPase 2)
- PALMD (palmdelphin)
- HS3ST1 (heparan sulfate-glucosamine 3-sulfotransferase 1)
- MAF (MAF bZIP transcription factor)
- TRPC3 (transient receptor potential cation channel subfamily C member 3)
- INTU (inturned planar cell polarity protein)
- DYSF (dysferlin)
- PDZD2 (PDZ domain containing 2)
- TRIB1 (tribbles pseudokinase 1)
- EOMES (eomesodermin)
- COMMD1 (copper metabolism domain containing 1)
- MBOAT1 (membrane bound glycerophospholipid O-acyltransferase 1)
- ARAP2 (ArfGAP with RhoGAP domain, ankyrin repeat and PH domain 2)
- GLUD2 (glutamate dehydrogenase 2)
- RGCC (regulator of cell cycle)
- LINC01551 (long independently transcribed non-coding RNA 1551)
- REPS2 (RALBP1 associated Eps domain containing 2)
- TTLL7 (tubulin tyrosine ligase like 7)
- DUSP22 (dual specificity phosphatase 22)
- SPOCK3 (SPARC (osteonectin), cwcv and kazal like domains proteoglycan 3)
- ADRA1D (adrenoceptor alpha 1D)
- SPICE1 (spindle and centriole associated protein 1)
- SEMA6A (semaphorin 6A)
- TBX20 (T-box transcription factor 20)
- CSNK2A3 (casein kinase 2 alpha 3)
- GALR1 (galanin receptor 1)
- NABP1 (nucleic acid binding protein 1)
- TBC1D1 (TBC1 domain family member 1)
- IMPG1 (interphotoreceptor matrix proteoglycan 1)
- ZNF557 (zinc finger protein 557)
- HERC6 (HECT and RLD domain containing E3 ubiquitin protein ligase family member 6)
- CRHBP (corticotropin releasing hormone binding protein)
- PLD1 (phospholipase D1)
- PTEN (phosphatase and tensin homolog)
- FERMT1 (FERM domain containing kindlin 1)
- GABPA (GA binding protein transcription factor subunit alpha)
- LRRC4C (leucine rich repeat containing 4C)
- LAMA3 (laminin subunit alpha 3)
